Gene set: Lysergide BOSS
Species: Homo sapiens
Database: Enrichr library DSigDB
Set type: genes related to a drug: targets, kinase assay hits, perturbation signatures and literature links
Resource: http://tanlab.ucdenver.edu/DSigDB/DSigDBv1.0/

Genes (44):
- AHR (aryl hydrocarbon receptor)
- ALB (albumin)
- BORA (BORA aurora kinase A activator)
- CASP3 (caspase 3)
- CYLD (CYLD lysine 63 deubiquitinase)
- CYREN (cell cycle regulator of NHEJ)
- DNTT (DNA nucleotidylexotransferase)
- DRD3 (dopamine receptor D3)
- EGF (epidermal growth factor)
- ESR1 (estrogen receptor 1)
- F8 (coagulation factor VIII)
- GPSM3 (G protein signaling modulator 3)
- GTF2A1L (general transcription factor IIA subunit 1 like)
- HAL (histidine ammonia-lyase)
- HBB (hemoglobin subunit beta)
- HMOX1 (heme oxygenase 1)
- HTR1A (5-hydroxytryptamine receptor 1A)
- HTR2A (5-hydroxytryptamine receptor 2A)
- HTR2C (5-hydroxytryptamine receptor 2C)
- HTR4 (5-hydroxytryptamine receptor 4)
- HTR6 (5-hydroxytryptamine receptor 6)
- IGLL1 (immunoglobulin lambda like polypeptide 1)
- IGLL2P (immunoglobulin lambda like polypeptide 2, pseudogene)
- IL6 (interleukin 6)
- KRT7 (keratin 7)
- LTF (lactotransferrin)
- LYZ (lysozyme)
- MMP9 (matrix metallopeptidase 9)
- OPRM1 (opioid receptor mu 1)
- OPTN (optineurin)
- PLXNA2 (plexin A2)
- PLXNA3 (plexin A3)
- RHO (rhodopsin)
- RHOD (ras homolog family member D)
- ROS1 (ROS proto-oncogene 1, receptor tyrosine kinase)
- RUNX2 (RUNX family transcription factor 2)
- SLC25A20 (solute carrier family 25 member 20)
- SLC6A8 (solute carrier family 6 member 8)
- TAS2R62P (taste 2 receptor member 62, pseudogene)
- TDP1 (tyrosyl-DNA phosphodiesterase 1)
- TLR4 (toll like receptor 4)
- TPM3 (tropomyosin 3)
- TRAPPC9 (trafficking protein particle complex subunit 9)
- VEGFA (vascular endothelial growth factor A)
